Gene set: inner CP in granular insular cortex
Species: Homo sapiens
Database: Harmonizome dataset Allen Brain Atlas Prenatal Human Brain Tissue Gene Expression Profiles
Set type: tissue
Association: gene-tissue associations by differential expression of gene across tissues
Measurement: gene expression by microarray

High expression (670):
LGALS8, FNDC11, CACNA1S, MTMR9LP, ZNF239, NELFA, PRPS2, RASGEF1C, OR8B2, CFAP97D1, PTPRK, OPRK1, GJC1, EFNA2, KIF16B, NOL4, RBM24, ZNF628, BPIFA1, GPSM1, LETR1, ARHGAP15, BCL6, FLJ23867, ZBTB6,
COPG2, XAB2, MAP3K12, MSGN1, SERHL, ASMTL-AS1, KRT8P45, KLF16, POU2AF2, BBC3, PRSS42P, FAM241A, SEBOX, KLHDC4, KLHL8, ZNF133, ZNF789, RPLP0, FJX1, RGS20, ZFP41, C16orf86, LAYN, CAMLG, ANHX,
SSX2IP, SOWAHC, EXOSC4, SLC16A2, GTF2H4, GRP, CRY2, LGALS8-AS1, NPNT, TRPV5, ZC3H12D, KYNU, FABP3, SLC31A2, ADAMTS9, STC2, KIAA0513, ASTL, CYTIP, PCED1B, CLDN9, KIF21B, NGF, LOC402644, MUM1,
BCAR4, RPLP0P2, ZNF333, MRPL10, SERPINC1, TG, PITPNM2, BAIAP2-DT, COX7B2, CNPPD1, LOC100132304, CXCR2P1, MPG, AICDA, TOR1A, KLHL4, QTRT1, CD24, KCNH5, SLC26A8, KLK6, ACTN2, STKLD1, OR2Y1, LOC389332,
PLPPR4, SHISA2, SDF2, ACTN3, EMID1, VSTM2B, ANKRD34A, LORICRIN, ENDOG, PER1, CAPN5, PATL2, HTRA2, NUDCD1, BAK1, ACTL9, GRAMD1A, SMPD4, NMRAL1, INPP5K, DYNLL1, HYMAI, ATP1A3, MPC2, LGI4,
RNF139, TDO2, PSMB5, POLL, SLC1A6, RORB, KCTD21, WHRN, SERPINB8, GABRA4, GJB3, DOK5, OR6T1, EEF1B2, MS4A13, F9, PRG3, CSK, KIRREL3-AS3, CORO1A, ATXN7L1, SERP2, FKBP8, TIGD1, BFSP2,
SIM1, TNR, TRAF5, ARHGAP5-AS1, ZNF324B, IL38, SLC45A4, TSNARE1, CLVS2, OR4D11, CHRNB2, LOC126170, PI3, DISP2, MCHR2, DIP2A, ENPP7, SOFU1, RNF113B, C19orf25, RPL10, CLK2P1, INTS5, SCO2, GRB2,
NFIL3, ABCA2, CFHR4, TESK2, GPR25, KSR1, TBC1D27P, RNF113A, CTXN1, SLC23A3, FRMPD4, PFDN2, CAP2, TLX2, SLC27A3, TMEM102, SPDYC, PXMP4, ARHGAP1, NUDCD3, MACROD1, FASTKD4, HPS6, OTOR, ZNF497,
DOC2A, TSPO, LSM11, GLRB, LLGL2, SLC34A1, AGPAT4, RPSAP9, FABP7, CALHM3, DPY19L2P4, GABRG3, KLHL26, MED19, RIN1, CNTN4, NT5M, PRRT2, MRGPRG-AS1, LHX3, PIK3R1, GGA2, HOXB7, KIFC3, NFKBIE,
ZNF365, HTR7P1, PTER, PLCXD1, NUP188, STUM, GRHL2, TNNI3K, SYBU, FANCE, TNNT2, RPL5, PCED1A, CIMAP1A, CPLANE2, CABYR, SERHL2, SLX9P1, LINC00900, A1BG, LMAN1L, TSC22D1, ANKH, SETDB1, METRNL,
OTUB1, GREM1, CXCR3, NHSL1, OR52B4, MON1A, SMPDL3A, RAB41, RAB11FIP3, RSPH9, ZNF827, XPC, VSIG2, FOXA3, LARP6, KRT38, TESPA1, NUTM2F, PCDH1, RPS4X, TMEM101, AMIGO2, CHST15, NFKBIA, CTDSPL,
DOK3, FZR1, LOC100132319, ARL14, LOC643997, EFCAB7, SLC25A12, MYT1L, SRSF2, LMF1, ARRDC1, TAFA1, TRMT1, PPIEL, L3MBTL3, YRDC, STMN2, CDH16, PHF24, LTA, PTPN2, RPS16, GNAZ, HES7, KERA,
CFAP57, PRSS16, TNFSF14, LOC284009, B3GNT4, GJB1, TUBGCP6, AXIN2, P2RY4, PPIA, AIRE, SPSB1, SMPD2, OVCA2, MYLIP, INKA1, CIAO3, PANX3, SFTPD, GABARAPL2, THBS1, EIF1AD, EIF2S1, DNAL4, SNX32,
PKNOX2, GAL3ST4, RSPO2, RASL11B, IL4I1, VIT, DALRD3, FARSA, NDRG1, EPHB6, FLRT3, LRFN4, LNX1, SNX16, ITFG2, PPM1J, LOC100130093, MSL3B, PPP1R9B, LOC100272216, CCN5, KBTBD8, C1orf87, AQP8, CHST4,
GFPT2, POM121C, CCDC87, IRS1, UPP2, ALOX15, SEC14L5, DDX28, KRTAP27-1, TNFAIP2, LOC728327, LY6G6F, CAMK1, PDZD4, WDR54, MAPK3, COPG1, PLBD2, KLHDC2, LILRA4, LOC729222, APCS, SYT13, MRNIP, PRSS57,
TSPO2, WDR45, KLHL14, NAV3, MMEL1, EPHX4, RAPGEF2, SIRT4, CYP2A13, SLC36A2, MMP9, VPS11, ART5, SOSTDC1, CEP15, LYRM1, GGT2P, PAK4, TRIM46, TBC1D10A, AGRP, ADCY1, C9orf78, KRTAP11-1, TRPV6,
PCSK9, ZNF844, MATCAP2, LCN9, ZNF699, LOC392352, RTEL1, RNF148, GLRX2, P2RX5, NUDT4, AGFG1, UGT2B15, PDXDC2P, BHMT, CHCHD6, TBC1D25, TAAR8, AK9, FUT5, CTDNEP1, RNF215, CNDP2, NECAB1, CERS4,
PRLH, LMOD2, MIF, NAT14, EXD3, DYDC2, CACFD1, AFM, SEPHS2, PMM1, KIF18B, KAZN, MRPL3, BNIPL, CSHL1, EWSR1, INHBA, ITIH1, PPP3CC, MAGEB16, MIR1-1HG, OR2S2, ADCK2, CRLF2, TFIP11,
STXBP5, MMP16, LRRC73, PADI6, HEATR1, EBI3, EHD1, LRP1B, YPEL3, PPP2R5A, ARPP19, RAMP3, KRTAP5-7, PBX4, FAM234A, LOC100287704, ICA1L, SLC19A4P, OR1D4, FLRT2, RGS17, C9orf57, BAHD1, SLC26A4-AS1, TUBB3,
PCNX3, KCNK4, PNPLA3, BBS12, OR52N2, XPO5, LOC100130815, RNASE10, TTC36, TUBB2B, GRHL1, SDHAF1, PLCB2, NEURL2, ST3GAL1, RHCG, LOC100132249, LPL, NMUR2, PDE6G, LIPJ, CPVL, LRFN2, NUDT16L1, CRK,
PMS2P4, ZYG11B, CRPPA, GALE, PAGE1, C1orf115, PLA2G2E, TBC1D17, NARF, C3orf80, SMTNL1, OTOP2, NAGK, ACVR1B, IREB2, CCAR2, USP43, GDAP1L1, ARHGAP20, ARHGEF25, TNFSF9, RPRM, UBL4A, SRMS, SEZ6,
WNT5B, KHDRBS3, TRIM31, TMEM121, TUFM, CPNE6, LOC646938, AMER3, GMIP, PDCD1, MED31, HSPB6, PA2G4, PRMT8, CAMKV, LINC00313, SLN, C11orf96, RPL15, CDC42EP2, GRIPAP1, AKNAD1, PSMD9, IL27RA, CCDC78,
RPL13AP5, DLG3, ARL17A, LTBP2, NSMCE3, POLN, NGRN, JMJD7-PLA2G4B, RAX, ADGRG3, TSPAN16, PSG9, KCNF1, LCOR, PRRG2, RAP2B, LOC393078, FRK, LRRN3, POLR3E, LOC440434, ATP1A4, ZNF697, CCDC166, KLHDC8B,
CREB3, C8orf48, RNF112, LBH, KLRG1, SELENOS, ANO9, C9orf50, PAK5, SPRR3, NOP2, FNIP2, AKR1B10P1, RIMS4, C2CD4A, EN1, ATP2B2, LOC100129321, ARPC4, RNF214, BID, NTNG2, DBX1, DYNC1I1, JMJD1C-AS1,
ANKRD34B, TRIM27, TMEM198, AANAT, POLR3G, SYS1, OR7G2, ART3, DCTN3, MEF2C, DYRK2, MCRIP1, ADRB3, CGA, SLC26A4, ZBTB34, LINC02875, IQCC, TBC1D30, CDH24, SNX7, JMJD7, RPUSD4, FAM50B, MAIP1,
MIPEP, SLC12A6, TNNI1, OSBPL6, DKFZP434A062, TRPC4AP, GPAT2, RWDD2A, VPS13B, PAFAH1B3, ARHGAP27, NUBPL, DUSP9, GPR32, EEF1A1, GADL1, GRIK2, SOCS3, RPSAP15, CXXC1, HMSD, PQBP1, TLE3, RIN3, OR51G1,
VPS28, SAMHD1, TMEM8B, PNMA2, TNKS2, SLC29A2, RPL3L, CD300E, BMP15, TEPSIN, NME1, SPDEF, CAMSAP3, LOC100289290, OPN4, DEPP1, RHOU, NTHL1, PSMD13, KCNG2

Low expression (454):
SNX8, SFMBT1, TMTC4, TACC1, CLGN, RFX2, ENTPD1, PRKCH, CATSPER2P1, HMGN5, KIF15, GADD45G, MIR99AHG, CREBL2, CARD8, NHLRC2, NBPF11, XPO4, DSP, SULT2B1, PPIP5K2, SEPTIN2, CEP83, CATSPER2, TMEM245,
DNMBP, NAA50, FKBP15, POFUT4, AMPD3, TGFB3, SNX13, LRRC8C, JAG1, TRIB2, PTPN21, HACE1, ZNF618, ZNF608, CEP128, LAPTM4B, HERC4, BTN3A3, ACOT13, BTBD7, VGLL3, SIGLEC9, RSPH4A, LOC339803, KDELR2,
NBPF3, CEP70, WDHD1, CHCHD7, RSRC2, COL3A1, IL6ST, SLC44A3, TOR1AIP2, NUF2, STAT1, TAF1B, BTN3A2, PLEKHG1, CNTLN, PRPS1, CDYL, STAP2, MDFIC, CARF, PDK4, RIT1, C21orf91, NID2, CDH1,
CDCA8, SLC38A6, HSP90B1, TMTC2, POLD4, SMCO4, EML4, RWDD4, SLC26A2, ZEB1, AXL, LOC100131564, METTL8, SLC25A37, SUMF2, ITGA1, SLC15A3, RHOQ, NSUN5, WWC3, MND1, SREK1, LINC02381, FANCI, NBPF10,
SENP2, IGF2-AS, ACER3, MREG, ALDH18A1, PIK3R3, EAF2, ACYP2, GIMAP2, EPHA4, CENPU, BMP2K, RAVER2, NPC2, PARVA, FKBP11, C5, ADGRE5, IL10, WNT5A, BORA, CA13, RAB21, ANXA1, ANKRD13A,
C6orf62, INVS, SOX8, NPTX2, NKAP, MAP4, ETS1, SOCS4, EXO1, BTN2A2, ZNF432, GOLGA2P3Y, CEMIP, TMEM123, ZNF227, C16orf89, RCCD1, SNX24, NBPF8, TBC1D23, RILPL2, FUBP3, LRRC39, FMO1, SLC7A11,
GPSM2, FAM162A, TEAD1, VPS35L, SEM1, NEDD1, CETP, ACADSB, AEBP1, OSMR, DCLK2, NUP37, SLC28A1, CEP55, WFIKKN2, PDE6B, ABCD2, MYT1, SFRP2, KLHL12, CKS1BP6, RHOG, RIGI, FAM124B, SMC2,
PLEKHA4, CIMIP1, VASP, RARRES1, NOC3L, SHMT1, HLA-DPA1, SCHIP1, NOL10, OFD1, CMTM6, NFE2, TAFA5, P3H1, LOC283683, THUMPD3, FCGBP, NR2C2, ARHGEF40, SALL4, MAP7D3, ANP32E, CLEC2B, TMUB1, PSMB2,
SLX4IP, DHFR, ADGRF5, CLDND1, LAMB2, GALNT7, ENTPD4, COLEC12, POLR2M, GRAMD1C, RNF135, RHBDF2, KCNS3, EXTL2, BAG3, MESP2, FAM78A, TBC1D5, BTN3A1, SCIN, GRPEL2, EHD4, RWDD1, SFXN5, AURKA,
RNF144B, GOLIM4, TJP2, NXPE2, CHD7, GGACT, GOLGA6L5P, COL5A2, MLKL, P2RY14, SIDT2, RASD1, OGFRL1, BEND7, AUNIP, GPRASP3, TOR4A, ANP32BP1, QKI, ATP8A1, FAAH2, SYK, PTAR1, KLHL42, EFCAB14,
YES1, MSTN, CHST9, NEFH, ANXA4, WEE2-AS1, MAP2K3, ERBIN, NCCRP1, OXTR, SND1-IT1, ANK1, CA5A, SLC9A9, DPH6, ENOSF1, IL20RB, TMEM255A, MKS1, CCDC15, TANGO6, OGDH, PEX19, CELF2, NBPF15,
LIMA1, KIF1B, NR4A1, GIMAP8, LRBA, MARVELD2, ACTR2, PIK3C2A, NRN1L, MUSTN1, HMBOX1, GRIP2, HSDL2, PRR5L, CDC6, AQP1, FOXJ1, HLA-DPB1, SLC7A7, ERCC5, SCAF11, CD109, NSRP1, ETFB, ABHD18,
ZSCAN20, POLI, TLR6, RAB22A, TRAK1, PXK, FLT1, SVIP, WNK1, SFRP4, PLCG2, CEPT1, LRRC37A16P, RPS6KA1, WEE1, TRDMT1, DNMT3A, TMPRSS5, SLC2A1, RAPGEF6, HSD17B8, DNAJC12, PPP1R3E, SLC22A5, TDRD1,
TBL1Y, ZMAT4, SEMA6A, SPTLC3, APOL6, SQOR, PAMR1, NBPF1, H19, PXDC1, CNN3, HMMR, LOC644135, CYS1, ADAM28, CBR4, WBP4, L3HYPDH, NES, IGFBP4, MMRN2, B3GALT5-AS1, CCR1, POLR3B, COPS6,
ERMP1, ITGAV, PCNX1, OAS3, FGFR2, TMEM154, SPARC, SLC16A6P1, GPC4, RNASE4, VPS36, CENPE, INO80D, LOC729305, AIDA, TMEM91, GPX8, PLAAT2, KRT10-AS1, MAP3K1, CD55, TPGS2, LOC100288367, ETAA1, CTNND1,
CREB3L2, EMB, CAAP1, PABIR3, AFF4, TTPAL, CMKLR1, ZIC3, DCAF8L2, RNF43, LOC344593, TCEAL9, PGGT1B, LOC646626, TP53I13, SCUBE2, ATXN3, FOXF2, IKZF1, NQO1, LINC00472, EIF5B, TRERF1, ROCK1, WDR35,
SLC36A4, C3orf70, IFI27L2, CASC15, SEMA3G, TMEM176B, ZMYM5, HERC2P4, ABT1, BNC2, PPIC, CKS1B, CBX5, ADAP2, GM2A, SCLT1, RNF44, PRDM5, UTP23, CMTM7, EPHA5-AS1, TKTL1, CFAP300, ERCC6L2, WDFY4,
SKA3, SPON2, MAP3K2, CDCA7, DDIT4, STX17, AMOTL1, ZIC2, WRN, BBS2, DNASE1L3, TESMIN, NDE1, ITGA6, RIC8B, ZNF490, ANAPC16, C14orf119, SAYSD1, SFXN1, P2RX4, FCGR3A, SNTB1, LOC100294362, TBL1X,
TRIP6, LRRC37A4P, CDC14C, FKRP
